Organism: Homo sapiens
Source: Harmonizome dataset TargetScan Predicted Conserved microRNA Targets
Set type: microRNA
Association: target gene-microRNA associations predicted using conserved miRNA seed sequences
Measurement: association by computational motif search

Genes (840):
OSM, DLX3, LATS1, NOX4, KIF4B, PRR23C, MRPS35, FGD6, ASF1A, ALDH8A1, ADGRG2, SFR1, ATP6V1B2, ADD3, SLC30A8, MROH8, MBTD1, INTS2, MACROH2A1, GMFB, PWWP2A, MATR3, F5, KLHL15, B3GNT5,
TNFSF11, AFDN, AMOTL1, BHLHE40, STK17A, SANBR, TRIM23, TGM3, KIF4A, CCL2, PRSS56, HNF4G, RPAP3, BOLL, AHCY, KIAA0753, FGFR2, KCNN4, MRPS18C, SUV39H2, DNAJC27, TMBIM4, TMEM237, TMEM43, LARP4,
MAK, CHML, SLC35A1, RELL1, KANSL2, UBB, EIF4A2, KCNJ11, EFR3B, GPHN, ELL2, GALR1, NSUN6, ADCY1, VSTM4, ZYG11B, CREB5, FOXA1, TCP1, LRRC7, GPCPD1, RNF222, NIFK, ABR, ARHGAP24,
METAP1, BEND3, IREB2, CERS3, ATP2C1, NUP50, FARP1, ZBTB21, KLHDC10, PPP2R3A, PARP11, MARCKS, CBL, ISOC1, RREB1, DMRTA2, DKK2, FBXO21, AQP4, ORC6, WDR43, LIMS1, NRARP, MFSD2A, BMP2,
EIF5A2, ANKUB1, SREK1, AKAP5, TRABD2B, RNF13, CROCC, LIN9, CEP85L, RRS1, ARHGAP18, ZNF654, HNRNPA2B1, AP1AR, SPCS2, KREMEN1, NRN1, STEAP2, SAMD4B, MPP4, CAND1, MLF1, PHF20L1, LARP1B, CADM1,
SAV1, DSCC1, DCLK3, USP14, PER3, PDSS1, TLNRD1, ST6GALNAC3, TSGA10, IFT81, PTP4A2, COX7A2L, DSC3, DNAJB6, TCERG1, NDUFB4, RAI1, ELOVL2, RBM39, SPATA13, PGBD1, CSMD3, RTN1, MRPL19, SLC44A1,
GGNBP2, PSIP1, NUMA1, BEND4, ZBTB43, MICAL3, RAB6A, NWD2, DEPDC1B, FHIP1A, PCSK6, GNG2, CCDC88C, FNIP1, ARPP21, GNB1, CPEB4, CHPF2, AVIL, SNX25, NEFL, RRH, DLX1, SPOCK2, UBQLN1,
SLCO2A1, PCBP1, ACVR1C, C12orf56, ARID5B, FOXG1, DIP2B, A1CF, UBA2, HSPA2, CISD2, MS4A14, CYP26B1, CEMIP2, DCC, UNC119B, SRGN, RTL4, MINAR1, BRD3, HERC4, AHCTF1, PPP2R5C, EIF1, NMT2,
LCA5, DPPA4, PBX3, SRSF2, SETX, TMEM38B, HEY2, PAFAH1B1, P2RY2, RAB27A, FAM117A, PLPPR4, SPO11, GRM5, FBXO48, KCTD8, PALM2AKAP2, GREM1, FCGR2B, VAPA, DMRT1, MINDY2, SIPA1L2, DDX3Y, RNF103,
TNPO1, C16orf95, HOXA10, HTR2C, MMP7, NOG, TNRC6B, AK9, PREP, TAB2, STXBP3, EEF2KMT, NPNT, PKDCC, EPS8, NLK, FOXD3, PHKB, KCNB2, NHSL3, RBMX, SRRM2, GDF6, KCNH7, GAPVD1,
TRIL, DLL1, IRAK3, UNC5D, MED14, ZFPM2, CASKIN2, ANGPTL1, SNAP29, M6PR, CH25H, MAPRE1, MRPS25, ZFHX4, HS3ST3A1, SPOP, FAM86C1P, SMC2, ZNF703, CHD6, PLEKHH2, FXR1, LCOR, LPIN2, SLITRK4,
ECM2, C1QTNF7, PPP2R2C, ANKS1A, RAB3IP, FAM133B, NUBPL, ZCCHC2, PAPOLG, IL13RA1, MON2, MGAT4A, MAB21L1, ARMC8, USP15, FLVCR1, TPM3, ING5, POGZ, GRAMD4, PDS5A, MN1, KBTBD3, FKBP4, PPP3R1,
CADM2, HIPK3, RB1CC1, TMEM33, FLRT2, CRTC2, PCDH8, ZNF503, ERBB4, ZZZ3, PATJ, PPIL4, TMF1, PABIR1, DHX15, SLC5A3, NEK7, BCL2L11, GNAI1, SCN9A, FYTTD1, PANK3, SBF2, MAP3K1, CLMN,
LGALSL, TMEM144, DNAJC10, STXBP4, ZNF660, IRS2, PPP4R3B, CASK, TENM1, RNF2, UQCRB, HELZ, AP4E1, ARX, CDADC1, NABP2, ERMP1, RETREG1, USP33, LRP1B, LEPROTL1, SAMD5, EYA3, POF1B, DPY19L1,
ELL, KMT2E, TMEM263, HEG1, FURIN, PCDH9, AKAP6, DPY19L4, RAP1A, DCAF16, SLC30A4, LRRFIP2, POU3F2, L3MBTL3, BTBD3, ZNF800, PCDH18, NPAS3, LHX1, HMGN3, NMNAT2, SRSF12, CAPRIN1, LMLN, ANKRD40,
NEK2, PTPRE, SIRT1, ADARB2, IPMK, TBX15, NCKAP1, CDKN1B, DNMT3A, B4GALT5, HK2, UNKL, KCNH1, MAPK6, FOXJ3, LRATD2, ZNF319, CTSV, RASSF10, CD28, ASH1L, TMEM236, SOX3, MRFAP1, DCAF7,
UBXN2A, ELK4, ARL6IP1, GJB1, FOXO3, SLITRK3, CACNB2, CPSF6, ARL4A, NR3C1, CBX3, SALL1, HYCC2, FIP1L1, CYRIA, CYFIP2, NUP153, HORMAD1, PPP5C, ATP2B1, CTDSPL, PPM1A, CACUL1, DGAT2, TSPAN12,
GOPC, OAZ2, CDH11, GATA6, NSUN4, ATP6V1A, ARHGAP11A, RBFOX3, UBR3, ATP6V0A2, RYBP, XRN1, IRF5, ERLIN1, ACKR4, EEIG2, MYO1B, FMNL2, TMED7, SPRY1, KLHL5, ZMYND19, GID4, SAR1B, HTR2A,
WNT3, RNF138, SPOPL, TMX3, VEGFA, CLVS1, ZMIZ1, MICOS10, TRPM7, KCNA1, SFRP1, HP1BP3, HIPK1, STAM, B3GLCT, RAP1B, MAB21L2, GRM8, DIP2A, RAB18, COL5A1, BMP2K, PTAR1, FNBP1, YWHAQ,
ETV1, GGA3, RGS18, HAUS3, GUCY1B1, SLIT1, CSNK1D, TNFSF15, SIK1, SMCHD1, MAP3K20, TXNDC5, ETS2, GPR183, ZFAND3, HNRNPDL, SMIM8, HS6ST1, YES1, YY1, WWC3, PLPPR5, FOXP2, TMEM178B, NT5DC1,
IL10, SH3GLB1, TOB1, TEAD1, PRNP, CTTNBP2NL, SENP6, CLDN12, THAP6, REPS2, RGS7BP, RBM47, AEBP2, PRDM6, GAREM1, CGGBP1, RALGPS1, PURA, TMEM14C, LIFR, CCDC6, TRIB2, COQ8A, SLC23A2, GRIK2,
RRAGA, GPR137B, RAPGEF5, FRYL, CALB1, NYAP2, AMER1, SON, TMEM178A, PTPN11, SAMD4A, GJA3, NUP43, ZFTA, CLCN5, C2orf69, CNR1, CNEP1R1, PTCH1, ARHGAP35, PARP1, SLC12A5, AP1S3, FAM117B, TFAP2B,
STRN, HBEGF, CLTC, RNF7, SDR16C5, SESTD1, HNRNPH1, SP3, UBR7, PKNOX2, SETD1A, NCEH1, PHF6, GSPT1, MAPK1, TUSC3, NR1D2, MAN1A1, RAB7A, SMAP1, HNRNPU, PHIP, OSTM1, MARCHF5, DENND6A,
CRISPLD1, CNNM2, GABPA, ILRUN, ABCC9, ID4, STX16, ELAVL1, MCUR1, RHEB, ACSL4, JAM3, RAP2B, AGO1, SF3B3, ARHGEF6, ANO6, HAPLN1, H3-3B, CDH2, SCAI, SPTLC2, RCHY1, NAA25, AZIN1,
DLEU7, ADAP2, SFRP4, OLA1, FOXP1, CEP57, PDE8A, STYX, GPATCH8, TBR1, FZD1, LUC7L3, FZD10, LRCH2, NAPEPLD, AGFG1, REEP5, RPS6KA3, RPP30, MSRB3, SSX2IP, TBL1X, RIF1, ELOC, FAM120A,
DIP2C, NF1, SPIN1, NRIP1, EMCN, LMTK2, FGL2, CCNT2, TOR1AIP1, KCNQ4, ZNF234, HIPK2, COX11, YY2, SPTY2D1, TRAF3, QKI, TMEM65, NEXMIF, SLC26A2, ZNF507, IKZF1, DCAF17, KPNA4, DPYSL3,
UBE2W, POMT2, MEGF10, ITGB8, FAM91A1, ZFP1, KCNC1, MBNL1, WSB2, TANC1, CCNY, ITGA6, NANP, SEMA5A, PTP4A1, LMO4, SLC10A7, SMAD4, ANKRD12, NXPH3, SOS1, PIK3C2A, CAB39, BCL11A, PRKG1,
SEM1, UBE2M, TTPAL, MKLN1, CPM, MRPL42, UVRAG, RIC1, ZEB1, DLGAP2, YOD1, HLCS, DCX, MIDEAS, CMTM4, CUL3, NFIA, COPS2, SPTBN1, SENP1, SEC62, GARRE1, SS18L1, RORA, RABGEF1,
FZD4, PHF20, KLHL24, DUSP16, RCC2, ZNF148, VCPIP1, PKIA, DAB2, NPR3, PTPN3, NDFIP1, ONECUT2, CLYBL, MARK1, NRP2, SYT1, CWF19L1, NABP1, LHX6, RUNX2, SLC26A9, ELAVL3, ZCCHC24, GRIN3A,
SNX18, SLAIN2, FZD5, BPNT2, DCLK1, SSPN, TMEM242, PHAX, CNOT6L, ARID1B, ZBTB38, MAU2, DENND1B, CREBZF, IFT70A, PCDHAC1, PCDHAC2, PCDHA5, PCDHA1, PCDHA8, PCDHA9, HOMER1, MAF, PCDHA3, PCDHA2,
PCDHA6, PCDHA7, CNP, PCDHA10, ZDHHC2, PCDHA11, PCDHA12, PCDHA13, PCDHA4, FBXO33, MCC, ALG10B, DNAL1, POU2F1, PURB, RSBN1, TLL1, UBE2H, FIGNL2, ZBTB41, WDTC1, ST8SIA3, ADAT2, GNAI3, PGM2L1,
ZNF106, ERP44, APBB2, PRTG, TCF4, NOL4, BNC2, NFIX, YIPF6, THUMPD1, DGKB, DRAM1, FGF1, PPP1CB, GDAP2, ETNK1, SHISA6, FBXL18, NFYB, SPRY3, ANKRD52, NOL4L, SOX11, ZDBF2, TLK2,
ARFGEF3, CYB5B, ZBTB4, PDE4D, MCTS1, CAMK2D, TRIM2, DCUN1D5, PRDM16, UBE2K, ZNHIT6, XPO4, PTGR3, LRP6, B4GALT6, PLEKHA8, CCDC50, RASSF8, PAQR5, FAXC, GJC1, AK3, ZFP14, SNRNP48, EIF4E3,
BRWD3, FZD3, RASAL2, PLAG1, CPEB2, TPD52, TMEM196, FGF12, TOR1AIP2, MARCHF1, GFRA1, SAMD8, CDKN2B, RAB14, VANGL1

Set: hsa-miR-3143
Link: http://www.targetscan.org/cgi-bin/targetscan/vert_70/targetscan.cgi?mirg=hsa-miR-3143
